Organism: Gallus gallus
Source: miEAA, GO Annotations indirect mature

microRNAs (2):
- gga-miR-199-5p
- gga-miR-23b-5p

microRNA set: attachment of mitotic spindle microtubules to kinetochore (GO:0051315)
